Structure: dorsal ridge primordium
Species: Drosophila melanogaster
Database: Alliance of Genome Resources curated wild-type expression
Description: A(n) primordium that develops into some dorsal ridge. It develops from some dorsal ectoderm.
Identifier: FBbt:00016018
Parent terms: is a developing embryonic structure; is a primordium; is a dorsal ectoderm derivative; part of extended germ band embryo; part of dorsal closure embryo

Genes expressed here (6):
- CG6118 (uncharacterized protein): (embryonic stage 11, RNA in situ); (embryonic stage 12, RNA in situ)
- dar1 (dendritic arbor reduction 1): (embryonic stage 11, RNA in situ); (embryonic stage 12, RNA in situ)
- Dfd (Deformed): (embryonic stage 9, RNA in situ); (embryonic stage 10, RNA in situ); 2 more
- CG10348 (uncharacterized protein): (embryonic stage 11, RNA in situ); (embryonic stage 12, RNA in situ)
- E(spl)m3-HLH (Enhancer of split m3, helix-loop-helix): (embryonic stage 11, RNA in situ); (embryonic stage 12, RNA in situ)
- Aldh-III (Aldehyde dehydrogenase type III): (embryonic stage 11, RNA in situ); (embryonic stage 12, RNA in situ)
